FOXD4L1 (forkhead box D4 like 1)
Homo sapiens, ChEA3 tissue library, ovary

Content: genes co-expressed with the factor in samples of this tissue

Co-expressed genes (300):
FOXD4, ARX, LRRC4B, C1QL4, PCDH8, ALX4, TMEM132E, FOXP4, SLIT1, NRXN2, VWFP1, GRK1, RP11-496I2.7, CENPVL3, CMTM5, MAG, MXRA5Y, KCNC1, RAX2, CCDC78, RP11-697E2.12, RBMXL3, MAFIP, PCDHA2, RPL5P7,
CTNNA2, VASN, RP13-395E19.2, ADRA1D, ZNF786, GPRC5B, PCDHA1, TPBGL, ROR2, KCNG3, FLRT1, GPR20, ALK, LRRTM1, EBLN1, VAX2, RP11-736N17.11, RP11-49P4.7, SEMA3G, ARMC5, TSSK2, GARS1P1, SPSB3, KCND3, GOLGA2P8,
RP11-335E8.1, CD248, PAX2, CHRNA1, PYY, ST8SIA2, RHBDL1, HOXD11, ZNF648, NELL1, C1QTNF4, CASKIN1, PRRT4, DNAAF5, GPR45, TECPR2, KCP, TNRC18, SSPOP, TRIL, AC009336.19, MAPK8IP3, ZNF703, ZNF425, AC009517.2,
ZNF282, RP11-69A21.2, MATN4, USH1G, PPY2P, NOTCH3, RP11-460E7.8, PDK2, OAF, PCDHB18P, ZBTB12, NHLRC4, GLI2, AC112497.1, RP4-539M6.18, NAA60, SCN5A, KRABD3, RTN4R, SLC18A3, MED12, TELO2, CHTF18, DTX1, DUX4L33,
BCAN, HS6ST1P1, AP000344.4, PCDHA7, GDF5, SIX6, AL034550.1, DPYSL4, GLIS2, TSC2, NR5A1, TCF7L1, CPNE6, ZNF205, KCNH2, AC005336.5, SOX21, BRI3P1, ZNF212, PFN3, INTS1, RP11-293B20.2, LHX1, CYP26B1, TMEM121B,
HOXD13, KCNF1, RIPPLY1, H3C6, PDZD4, PTPRS, METTL24, MLST8, CENPVL1, RP11-141O19.1, SEPHS1P4, DIO3, RP11-496I2.4, ATP2B3, CGB1, SLC60A1, WDR86, KIRREL3, ESPNL, DVL3, ONECUT2, NTN3, ZIC4, FAM181A, LGI3,
DNASE1L2, SLC7A8, GRM4, LRRC3C, BTBD17, ZNF598, RP13-13A3.1, RP11-20I23.3, OR4E1, FAM171A2, CCDC71, ADAMTS10, SV2C, FGFR1, RP11-795J1.2, CTB-180A7.8, CICP7, SLC22A12, TTYH3, PHC1P1, PRKAR1B, AC007389.1, TCEA2, HOXD9, RP11-670N15.2,
CACNG5, SCARF2, KCNA5, IGLL1, NALF2, FOXO3B, WDR24, AC138969.4, PDIA4, CRHR2, CPXM1, INSRR, RP11-1212A22.1, ZDHHC20P3, MAGEL2, PEX12P1, ZBTB45P1, RCOR2, E4F1, MCCD1P2, RP11-100G15.7, CSPG4P11, AC012358.4, LLGL1, WDR6,
GS1-111G14.1, TBL3, RP11-644F5.12, OOEP, ASB12, GPR148, CTD-2302A16.2, DUSP9, B4GALNT4, CLCN7, RP11-291O7.1, GPSM1, CHRNG, VN1R25P, LA16C-306E5.2, RPL36P18, TRAPPC5, RP1-137F1.3, ZNF618, TMEM132A, MAMLD1, TMEM108, TGFB3, FUS, PKDCC,
NRXN3, SEPTIN5, RP11-613H2.1, XAB2, AC092162.2, USP17L20, HOXD10, TCF3, RP4-800G7.2, ENHO, PTRH1, GPR135, ADGRB2, CREBBP, MEX3A, SNHG33, HNRNPA3, VWF, OR2W2P, NTHL1, ARHGEF17, RNF157, CTB-14A14.1, CDKN1C, RPTOR,
FZD2, RP11-85L21.5, WNT9A, NMRK2, KCNJ12, PLAC9, OTOG, TEKT4P2, PKD1P1, TTYH2, RAB11B, RP11-46I1.2, ISYNA1, FGF17, PLXNA2, NACAD, GPR162, SLC13A4, IRF2BPL, RP11-325L12.3, UNKL, LRPAP1, SV2B, PTCH1, GRIK4,
CACNA1G, AP000593.5, WDR25, VPS37D, SPATA25, CSPG4P10, PCDHB12, PRL, LRIG1, SOST, TEDC2, DOC2B, HNRNPA1P41, OR7E31P, RP11-231C14.6, POLR2A, PTPN23, AC004840.8, CSPG4P13, TNRC18P2, PRRX2, AC079112.1, TMEM72, EXOC3L1, EPHB3
